Organism: Gallus gallus
Source: Gene Ontology annotations
Aspect: biological process
Evidence codes: IEA electronic annotation

Genes annotated directly (2):
- ARG2 (arginase 2): involved in, IEA
- MUL1 (mitochondrial E3 ubiquitin protein ligase 1): involved in, IEA

GO term: negative regulation of chemokine (C-C motif) ligand 5 production
Any process that stops, prevents, or reduces the frequency, rate, or extent of production of chemokine (C-C motif) ligand 5.
Identifier: GO:0071650
Synonyms: negative regulation of CCL5 production; negative regulation of RANTES production; negative regulation of Regulated upon Activation, Normal T-cell Expressed, and Secreted production
Parent terms: is a negative regulation of chemokine production; is a regulation of chemokine (C-C motif) ligand 5 production
Regulates: negatively regulates chemokine (C-C motif) ligand 5 production
